LN235
Homo sapiens, Harmonizome dataset CCLE Cell Line Gene CNV Profiles

Human glioblastoma cell line. (BRENDA Tissue and Enzyme Source Ontology, BTO_0004448)

Set type: cell line
Association: gene-cell line associations by copy number variation of gene across cell lines
Measurement: copy number variation by microarray

High copy number (61):
CYTOR, ELMOD3, CAPG, VAMP8, SH2D6, MAT2A, GGCX, LOC100630918, TGOLN2, RETSAT, LOC284950, ST3GAL5, VAMP5, C2orf68, RNF181, TMEM150A, MIR4779, CHMP3, MRPL35, KDM3A, SNORD94, RNF103, PTCD3, POLR1A, CD8A,
CD8B, IMMT, ANAPC1P1, TCF7L1, GNLY, SFTPB, USP39, ATOH8, RAB9BP1, REEP1, GYG2, LOC285074, LOC90784, LRRTM1, LOC1720, REG1B, REG3G, MIR4264, REG1A, SNAR-H, REG1CP, REG3A, FABP1, SMYD1, KRCC1,
MIR4780, CTNNA2, AXDND1, CROCC, LRRTM4, TRABD2A, FUNDC2P2, SUCLG1, DNAH6, TMSB10, DAZ1

Low copy number (58):
- BCAT1 (branched chain amino acid transaminase 1)
- SPOCK3 (SPARC (osteonectin), cwcv and kazal like domains proteoglycan 3)
- DTX1 (deltex E3 ubiquitin ligase 1)
- ACE2 (angiotensin converting enzyme 2)
- LINC00293 (long independently transcribed non-coding RNA 293)
- PTER (phosphotriesterase related)
- PRKN (parkin RBR E3 ubiquitin protein ligase)
- SNED1 (sushi, nidogen and EGF like domains 1)
- MTERF4 (mitochondrial transcription termination factor 4)
- PAX3 (paired box 3)
- EPAS1 (endothelial PAS domain protein 1)
- SH3BGRL2 (SH3 domain binding glutamate rich protein like 2)
- TMLHE (trimethyllysine hydroxylase, epsilon)
- NALCN-AS1 (NALCN antisense RNA 1)
- MICAL2 (microtubule associated monooxygenase, calponin and LIM domain containing 2)
- LINC00701 (long independently transcribed non-coding RNA 701)
- SCUBE1 (signal peptide, CUB domain and EGF like domain containing 1)
- SSX1 (SSX family member 1)
- RAD51B (RAD51 paralog B)
- RNLS (renalase, FAD dependent amine oxidase)
- TXLNB (taxilin beta)
- ADARB2 (adenosine deaminase RNA specific B2 (inactive))
- KRTAP1-1 (keratin associated protein 1-1)
- KLLN (killin, p53 regulated DNA replication inhibitor)
- PTEN (phosphatase and tensin homolog)
- GBE1 (1,4-alpha-glucan branching enzyme 1)
- ATAD1 (ATPase family AAA domain containing 1)
- LOC100133091
- POMZP3 (POM121 and ZP3 fusion)
- TBC1D22A (TBC1 domain family member 22A)
- PEMT (phosphatidylethanolamine N-methyltransferase)
- CFL1P1 (cofilin 1 pseudogene 1)
- LPAR6 (lysophosphatidic acid receptor 6)
- MBP (myelin basic protein)
- KRTAP2-2 (keratin associated protein 2-2)
- FAT1 (FAT atypical cadherin 1)
- POM121L8P (POM121 transmembrane nucleoporin like 8, pseudogene)
- KRTAP2-1 (keratin associated protein 2-1)
- ACTR3BP5 (ACTR3B pseudogene 5)
- LINC00999 (long independently transcribed non-coding RNA 999)
- LCE1C (late cornified envelope 1C)
- SEPTIN7P9 (septin 7 pseudogene 9)
- ERBB4 (erb-b2 receptor tyrosine kinase 4)
- HSD17B7P2 (hydroxysteroid 17-beta dehydrogenase 7 pseudogene 2)
- KIR2DL3 (killer cell immunoglobulin like receptor, two Ig domains and long cytoplasmic tail 3)
- LOC100129055
- ZNF33A (zinc finger protein 33A)
- ZNF25 (zinc finger protein 25)
- RB1 (RB transcriptional corepressor 1)
- THNSL2 (threonine synthase like 2)
- FOXI3 (forkhead box I3)
- OXR1 (oxidation resistance 1)
- ZNF37A (zinc finger protein 37A)
- SPMIP9 (sperm microtubule inner protein 9)
- EIF2AK3 (eukaryotic translation initiation factor 2 alpha kinase 3)
- RPIA (ribose 5-phosphate isomerase A)
- ZNF33BP1 (zinc finger protein 33B pseudogene 1)
- ZNF248 (zinc finger protein 248)
